Organism: Homo sapiens
Source: Human Phenotype Ontology gene annotations

Genes with this phenotype in their diseases (8):
- GTPBP2 (GTP binding protein 2): Jaberi-Elahi syndrome (OMIM:617988, 1/1)
- IFRD1 (interferon related developmental regulator 1): Spinocerebellar ataxia type 18 (ORPHA:98771, occasional)
- INPP4A (inositol polyphosphate-4-phosphatase type I A): neurodevelopmental disorder with growth impairment, quadriparesis, and poor or absent speech (OMIM:621354, 4/17)
- KCNC3 (potassium voltage-gated channel subfamily C member 3): Spinocerebellar ataxia type 13 (ORPHA:98768, frequent)
- KIF1C (kinesin family member 1C): Autosomal spastic paraplegia type 58 (ORPHA:397946, frequent)
- MAG (myelin associated glycoprotein): Autosomal recessive spastic paraplegia type 75 (ORPHA:459056, occasional)
- PITRM1 (pitrilysin metallopeptidase 1): spinocerebellar ataxia, autosomal recessive 30 (OMIM:619405, 1/4)
- PLP1 (proteolipid protein 1): Pelizaeus-Merzbacher disease, connatal form (ORPHA:280210, frequent); Pelizaeus-Merzbacher disease, classic form (ORPHA:280219, frequent)

Further genes annotated to more specific terms (41):
- VPS13A (vacuolar protein sorting 13 homolog A)
- GJC2 (gap junction protein gamma 2)
- SYNE1 (spectrin repeat containing nuclear envelope protein 1)
- SPTLC2 (serine palmitoyltransferase long chain base subunit 2)
- AARS1 (alanyl-tRNA synthetase 1)
- TMEM63A (transmembrane protein 63A)
- FUS (FUS DNA/RNA binding protein)
- ALS2 (alsin Rho guanine nucleotide exchange factor ALS2)
- ACBD5 (acyl-CoA binding domain containing 5)
- TPP1 (tripeptidyl peptidase 1)
- FLVCR1 (FLVCR choline and heme transporter 1)
- UCHL1 (ubiquitin C-terminal hydrolase L1)
- HIBCH (3-hydroxyisobutyryl-CoA hydrolase)
- HYCC1 (hyccin PI4KA lipid kinase complex subunit 1)
- TTPA (alpha tocopherol transfer protein)
- ATP13A2 (ATPase cation transporting 13A2)
- SORD (sorbitol dehydrogenase)
- ITPR1 (inositol 1,4,5-trisphosphate receptor type 1)
- TARDBP (TAR DNA binding protein)
- LMNB1 (lamin B1)
- HSPD1 (heat shock protein family D (Hsp60) member 1)
- PIGA (phosphatidylinositol glycan anchor biosynthesis class A)
- UBQLN2 (ubiquilin 2)
- LAMA1 (laminin subunit alpha 1)
- THG1L (tRNA-histidine guanylyltransferase 1 like)
- SIGMAR1 (sigma receptor chaperone 1)
- SPTLC1 (serine palmitoyltransferase long chain base subunit 1)
- SKOR2 (SKI family transcriptional corepressor 2)
- KARS1 (lysyl-tRNA synthetase 1)
- SLC19A3 (solute carrier family 19 member 3)
- ERLIN1 (ER lipid raft associated 1)
- PI4KA (phosphatidylinositol 4-kinase alpha)
- POLR1A (RNA polymerase I subunit A)
- EIF2AK2 (eukaryotic translation initiation factor 2 alpha kinase 2)
- SPG11 (SPG11 vesicle trafficking associated, spatacsin)
- GNE (glucosamine (UDP-N-acetyl)-2-epimerase/N-acetylmannosamine kinase)
- TRMT2B (tRNA methyltransferase 2B)
- BRAT1 (BRCA1 associated ATM activator 1)
- NKX6-2 (NK6 homeobox 2)
- SPTBN1 (spectrin beta, non-erythrocytic 1)
- RNU12 (RNA, U12 small nuclear)

Phenotype: Titubation
Nodding movement of the head or body.
Identifier: HP:0030187
Parent terms: is a Action tremor
Child terms with annotated genes: Head titubation (35); Truncal titubation (8)
